Gene list: LINC01185
Species: Homo sapiens
Database: Enrichr library lncHUB lncRNA Co-Expression
Set type: genes whose expression correlates most with the named gene across public RNA-seq samples
Resource: https://amp.pharm.mssm.edu/lnchub/

Genes (100):
- ZNF843 (zinc finger protein 843)
- FXYD6 (FXYD domain containing ion transport regulator 6)
- PCYT1B (phosphate cytidylyltransferase 1B, choline)
- SCD5 (stearoyl-CoA desaturase 5)
- CDH10 (cadherin 10)
- APC2 (APC regulator of Wnt signaling pathway 2)
- NLGN2 (neuroligin 2)
- SLC25A26 (solute carrier family 25 member 26)
- KLHL32 (kelch like family member 32)
- LUZP2 (leucine zipper protein 2)
- ZCCHC18 (zinc finger CCHC-type containing 18)
- PEA15 (proliferation and apoptosis adaptor protein 15)
- PCDHGA3 (protocadherin gamma subfamily A, 3)
- ADCY2 (adenylate cyclase 2)
- GALNT13 (polypeptide N-acetylgalactosaminyltransferase 13)
- BCAN (brevican)
- DCLK2 (doublecortin like kinase 2)
- FAM107A (family with sequence similarity 107 member A)
- GPR75 (G protein-coupled receptor 75)
- SLC25A53 (solute carrier family 25 member 53)
- SPMIP7 (sperm microtubule inner protein 7)
- GRIK4 (glutamate ionotropic receptor kainate type subunit 4)
- ZNF853 (zinc finger protein 853)
- MIR9-1HG (MIR9-1 host gene)
- ASB3 (ankyrin repeat and SOCS box containing 3)
- IQCK (IQ motif containing K)
- PHYHIPL (phytanoyl-CoA 2-hydroxylase interacting protein like)
- SMIM45 (small integral membrane protein 45)
- KCNJ10 (potassium inwardly rectifying channel subfamily J member 10)
- HEPN1 (hepatocellular carcinoma, down-regulated 1)
- FMN2 (formin 2)
- SMARCD3 (SWI/SNF related BAF chromatin remodeling complex subunit D3)
- OLIG2 (oligodendrocyte transcription factor 2)
- GPR173 (G protein-coupled receptor 173)
- ATAT1 (alpha tubulin acetyltransferase 1)
- PCDHGA10 (protocadherin gamma subfamily A, 10)
- FEZ1 (fasciculation and elongation protein zeta 1)
- ENHO (energy homeostasis associated)
- RND2 (Rho family GTPase 2)
- GPM6B (glycoprotein M6B)
- AMER2 (APC membrane recruitment protein 2)
- CASTOR3P (CASTOR family member 3, pseudogene)
- NCAM1 (neural cell adhesion molecule 1)
- GPRC5B (G protein-coupled receptor class C group 5 member B)
- MAPK8IP1 (mitogen-activated protein kinase 8 interacting protein 1)
- NDRG2 (NDRG family member 2)
- FAM181B (family with sequence similarity 181 member B)
- AHCYL1 (adenosylhomocysteinase like 1)
- IL4 (interleukin 4)
- RFTN2 (raftlin family member 2)
- DCAKD (dephospho-CoA kinase domain containing)
- NTRK2 (neurotrophic receptor tyrosine kinase 2)
- RFX4 (regulatory factor X4)
- SMIM18 (small integral membrane protein 18)
- CDH20 (cadherin 20)
- MLC1 (modulator of VRAC current 1)
- GRIA4 (glutamate ionotropic receptor AMPA type subunit 4)
- HEPACAM (hepatic and glial cell adhesion molecule)
- SYT11 (synaptotagmin 11)
- B3GAT2 (beta-1,3-glucuronyltransferase 2)
- PLEKHB1 (pleckstrin homology domain containing B1)
- KIF1B (kinesin family member 1B)
- OLIG1 (oligodendrocyte transcription factor 1)
- CLIP3 (CAP-Gly domain containing linker protein 3)
- FAM168A (family with sequence similarity 168 member A)
- ALDOC (aldolase, fructose-bisphosphate C)
- CD79B (CD79b molecule)
- GFAP (glial fibrillary acidic protein)
- WASF3 (WASP family member 3)
- DTNA (dystrobrevin alpha)
- CACNG7 (calcium voltage-gated channel auxiliary subunit gamma 7)
- GPM6A (glycoprotein M6A)
- PPP2R2B (protein phosphatase 2 regulatory subunit Bbeta)
- SALL2 (spalt like transcription factor 2)
- THRA (thyroid hormone receptor alpha)
- RAB41 (RAB41, member RAS oncogene family)
- PURG (purine rich element binding protein G)
- QKI (QKI, KH domain containing RNA binding)
- GAREM2 (GRB2 associated regulator of MAPK1 subtype 2)
- ZNF425 (zinc finger protein 425)
- TTYH1 (tweety family member 1)
- IL17D (interleukin 17D)
- TRIM42 (tripartite motif containing 42)
- NKAIN4 (sodium/potassium transporting ATPase interacting 4)
- SRGAP3 (SLIT-ROBO Rho GTPase activating protein 3)
- APBA2 (amyloid beta precursor protein binding family A member 2)
- TSC22D4 (TSC22 domain family member 4)
- KCNN3 (potassium calcium-activated channel subfamily N member 3)
- ADCY8 (adenylate cyclase 8)
- CTNND2 (catenin delta 2)
- CADM2 (cell adhesion molecule 2)
- CMTM5 (CKLF like MARVEL transmembrane domain containing 5)
- SPACDR (sperm acrosome developmental regulator)
- PCDHGA1 (protocadherin gamma subfamily A, 1)
- MTSS2 (MTSS I-BAR domain containing 2)
- SNN (stannin)
- LHFPL4 (LHFPL tetraspan subfamily member 4)
- BAALC (BAALC binder of MAP3K1 and KLF4)
- LIX1 (limb and CNS expressed 1)
- ADCYAP1R1 (ADCYAP receptor type I)
